PSPH deficiency
Homo sapiens, Rat Genome Database disease ontology annotations

A serine deficiency that has material basis in deficiency of phosphoserine phosphatase impeding the synthesis of L-serine.

Identifier: DOID:0050724
Synonyms: DEFICIENCY OF PHOSPHOSERINE PHOSPHATASE; phosphoserine phosphatase deficiency; PSPHD; PSPH-RELATED CONDITION
Parent terms: is a serine deficiency; is a Growth Disorders; is a Psychomotor Disorders
Evidence codes: IAGP association of genotype and phenotype

Genes annotated directly (1):
- PSPH (phosphoserine phosphatase): IAGP from ClinVar; IAGP from OMIM; IAGP from ClinVar PMID:25741868; 1 more
